# glycogen storage disease Ib

Organism: Rattus norvegicus
Source: Alliance of Genome Resources disease annotations
Evidence codes: IEA electronic annotation

A glycogen storage disease I that has material basis in homozygous or compound heterozygous mutation in the G6PT1 gene (SLC37A4), which encodes glucose-6-phosphate translocase, on chromosome 11q23.

Associated genes (1):
- Slc37a4 (solute carrier family 37 member 4): implicated via orthology, IEA based on SLC37A4 (Hsa), Slc37a4 (Mmu)

Identifier: DOID:0081330
Synonyms: glucose-6-phosphate transport defect; glycogen storage disease type IB; GSD1B; GSD Ib
Parent terms: is a autosomal recessive disease; is a glycogen storage disease I
